Set: PCI-4B
Species: Homo sapiens
Database: Harmonizome dataset Sanger Dependency Map Cancer Cell Line Proteomics
Description: cell line derived from -666 (Catalogue of Somatic Mutations In Cancer)
Link: https://cellmodelpassports.sanger.ac.uk/passports/SIDM00043
Set type: cell line
Association: gene-cell line associations by differential expression of genes across cell lines
Measurement: protein expression by mass spectrometry

Higher abundance (99):
LRRC7, XPO7, RAB11FIP5, BPNT1, POLA1, LOC105376559, RSL1D1, SIPA1, SLC3A2, TTC27, SIDT1, STK4, LEMD3, COG8, NAA35, PLRG1, ERI1, ELP2, NOP9, PKP3, CTSC, GNL2, CRLF3, LOC105373020, UROS,
ERP44, KRT5, TIMELESS, MCTP1, NUP153, ABCD3, C2CD2, MKI67, RRAS2, PRPF19, SUN2, DDX54, DNTTIP2, MYO1B, CSNK1A1, NSDHL, BCAS2, SACK1B, NHS, SNORA49, KRT10, AASTH16, CD276, F3, NUB1,
PHF2, PDE4DIP, SPTY2D1, KRT17, C11orf98, PPP4C, JAK1, TRBV7-6, UACA, CLDN1, LMNB2, LEMD2, EHMT1, SLC7A1, EGFR, ASL, GTPBP8, TMED5, RBM34, NEO1, PHLDA1, HSPA5, RREB1, RALA, AUP1,
DBT, AHCTF1, HELZ2, CCDC86, FHOD1, SPECC1, SP3, LCOR, HRAS, CDC5L, PWP1, PI4K2A, LRRC8E, SLC38A2, THBS1, SLC7A5, BOD1L1, NPM1, PEX13, ZFP91, ALG13, TCOF1, DSP, MRI1

Lower abundance (99):
PSMD10, RPA2, ASCC1, ATP2A3, NEK9, NELFE, TRADD, METAP1, ASPSCR1, EIF5A, TFCP2, PPP2R2A, NUDT5, AKR1B1, WFS1, MRC2, LRBA, ABLIM3, SIKE1, ME1, ACTR5, KCNH1, ABAT, PTP4A2, DNAJC2,
SAE1, QDPR, SEC23A, VWA1, TARS2, ELMOD2, TLN2, UBE3A, CLASP1, ATP6V1D, MARCKSL1, MPZ, ZMYM4, TPRKB, UTP4, SIRT6, TRPC3, FLYWCH2, SRA1, UBQLN4, RBM33, SERINC1, PTER, WBP2, ATN1,
FANCI, VILL, COMMD8, HSP90AA4P, MTPN, NR2C2, CRIP2, ARIH1, FABP5, PEF1, ZNF48, IPO8, C5orf22, PER3, LYPLA2, SIRT5, ARPP19, CDYL, GINS4, MAN1A2, DOHH, UBXN7, HSD3B1, TIA1, TBC1D15,
GPX4, CLTA, C1orf52, PNRC1, GRHPR, MED25, RPS3P1, TAOK3, HOOK3, AHCYL1, NIT2, CBL, GSR, CACNA1F, YWHAQ, GAB1, RAD18, LTA4H, ACY1, ZC3H11B, LAP3, LARP1B, NFYB, PLEKHO2
